GO0001601 peptide yy receptor activity
Mus musculus, miEAA, miRWalk GO mature

microRNAs (2):
mmu-miR-19b-3p mmu-miR-301b-3p
